Set: BL5855 (CDCA3)
Species: Homo sapiens
Database: Harmonizome dataset NURSA Protein Complexes
Set type: protein complex
Association: protein-protein complex associations by identification of protein in complex recovered using IP-MS
Measurement: protein complex by immuno-precipitation followed by mass spectrometry

Genes (250):
ABCF3, ACO2, ACTB, ACTL6A, AGAP3, AHNAK, AHSA1, AIP, ANLN, ANXA7, API5, APOL2, ARAF, ARHGAP1, ARHGEF1, ATP6V1H, ATRX, ATXN10, BZW1, CACYBP, CAPG, CCAR1, CCAR2, CCP110, CCT3,
CCT6A, CCT8, CDCA3, CEP55, CEP97, CHD8, CHTF18, CKAP5, CLASP1, CLIP2, CNOT1, CNOT11, CNOT7, COASY, CRBN, CTNND1, CTTNBP2NL, CUL4A, CUTA, DCD, DCTN1, DDB1, DDX17, DDX39A, DDX3X,
DDX46, DIAPH1, DIDO1, DNAJA1, DNM1L, DSG1, DSP, DVL3, DYM, DYNC1H1, DYNC1LI1, EEF1A1, EFHD2, EHBP1L1, EIF4A1, EIF4A3, EIF4G1, EML4, EPPK1, EPRS1, EXOC4, FASN, FEN1, FHL3, FIS1,
FLYWCH2, FUBP1, GAPDH, GATAD2A, GATAD2B, GCN1, GLRX3, GTF2I, HDAC1, HDAC3, HDLBP, HNRNPK, HRNR, HSP90AA1, HSP90AB1, HSPA1A, HSPA5, HSPA8, HSPB1, HSPD1, HTATIP2, HUWE1, IMPDH2, IPO5, IQGAP1,
JUP, KCTD3, KIF13B, KIF23, KIF2A, KIF2C, KLC2, KLHL13, KPNA2, KPNB1, LMNA, LRRC40, MAP2K1, MAP4, MAP7, MATR3, MBD3, ME1, MED12, MED15, MED24, MED27, MED4, MOB1A, MRGBP,
MTCL1, MYH9, NACC1, NCOA3, NCOR2, NDRG1, NDRG3, NFATC2IP, NOLC1, NPM1, NSUN5P2, NUBP2, NUF2, NUMA1, NUP205, ORC6, PACS1, PARVA, PCBP1, PCBP2, PCMTD1, PDCD4, PDCD6IP, PDIA6, PDS5A,
PDXDC1, PHGDH, POLD2, POLDIP3, PRDX6, PRPF39, PSMA5, PSMC2, PSMC5, PSMC6, PSMD12, PSMD5, PTBP1, PUF60, RACGAP1, RAD18, RAD50, RAVER1, RBBP5, RCN1, RFC2, RFC3, RFC4, RFC5, RHPN2,
RIF1, RNASEH2A, RNF213, RNH1, RPA1, RPA2, RPL7, RPLP2, RPS3, RPS4X, RPS6KB2, RUFY1, RUVBL2, SCAF4, SEPTIN8, SET, SH3GL1, SHC1, SLX9, SMARCAD1, SMARCC2, SMARCE1, SMC2, SMC3, SNRPB,
SPAG9, STRN, SUGT1, SUPT7L, SYDE1, TACC2, TAF10, TAF5L, TAF9B, TARDBP, TBC1D4, TCP1, TKT, TLN1, TNPO1, TNPO3, TPR, TRIM21, TRIM28, TRIP13, TRRAP, TSC2, TUBA1B, TUBA4A, TUBB,
TUBB2A, TUBB4B, TUBB6, U2AF1, UBA5, UBAP2L, UBC, UBE2K, UBE2M, UBE2S, UBE2T, VARS1, VIM, WDR37, WNK1, WRNIP1, XPO1, XPO5, XRCC6, YBX1, YWHAG, YWHAQ, YWHAZ, ZNF318, ZNF598
